abdominal dorsal trichoid sensillum dh1
Drosophila melanogaster, FlyBase phenotype annotations (phenotypic class, or the anatomical structure affected)

Small, mono-innervated hair of the dorsal sensory complex of larval abdominal segments 1-7.

Identifier: FBbt:00002783
Synonyms: abdominal dorsal sensillum trichodeum dh1; abdominal dorsal sensillum trichodeum h3
Parent terms: is a larval abdominal sensillum; is a trichoid sensillum; part of larval dorsal sensory cluster of A1-7

Genes whose perturbation gives this phenotype (1):
- Poxn (Pox neuro): Poxn<70> PMID:11277402
